Organism: Homo sapiens
Source: Enrichr library Jensen DISEASES
Set type: genes associated with a disease
Resource: http://diseases.jensenlab.org/

Genes (14):
- CYP51A1 (cytochrome P450 family 51 subfamily A member 1)
- FGFRL1 (fibroblast growth factor receptor like 1)
- CYP21A2 (cytochrome P450 family 21 subfamily A member 2)
- CYP17A1 (cytochrome P450 family 17 subfamily A member 1)
- CYB5A (cytochrome b5 type A)
- DHCR24 (24-dehydrocholesterol reductase)
- CYP19A1 (cytochrome P450 family 19 subfamily A member 1)
- POR (cytochrome p450 oxidoreductase)
- SC5D (sterol-C5-desaturase)
- B3GLCT (beta 3-glucosyltransferase)
- DECR1 (2,4-dienoyl-CoA reductase 1)
- EBP (EBP cholestenol delta-isomerase)
- FGFR2 (fibroblast growth factor receptor 2)
- NSDHL (NAD(P) dependent 3-beta-hydroxysteroid dehydrogenase NSDHL)

Gene set: Antley-Bixler syndrome
